# positive regulation of DNA-dependent DNA replication (GO:2000105)

Organism: Saccharomyces cerevisiae
Source: YeastEnrichr library GO Biological Process 2018
Set type: genes annotated to a Gene Ontology biological process

Genes (9):
- RIM1 (Rim1p)
- FKH1 (forkhead family transcription factor FKH1)
- MEC1 (protein kinase MEC1)
- CDC28 (cyclin-dependent serine/threonine-protein kinase CDC28)
- RFM1 (Rfm1p)
- SUM1 (Sum1p)
- MHR1 (mitochondrial 54S ribosomal protein mL67 MHR1)
- NTG1 (bifunctional N-glycosylase/AP lyase NTG1)
- FKH2 (forkhead family transcription factor FKH2)
